Organism: Homo sapiens
Source: Enrichr library DSigDB
Set type: genes related to a drug: targets, kinase assay hits, perturbation signatures and literature links
Resource: http://tanlab.ucdenver.edu/DSigDB/DSigDBv1.0/

Genes (48):
- ADRA1A (adrenoceptor alpha 1A)
- ADRA1B (adrenoceptor alpha 1B)
- ADRA1D (adrenoceptor alpha 1D)
- ADRA2A (adrenoceptor alpha 2A)
- ADRA2B (adrenoceptor alpha 2B)
- ADRA2C (adrenoceptor alpha 2C)
- ADRB1 (adrenoceptor beta 1)
- ADRB2 (adrenoceptor beta 2)
- ADRB3 (adrenoceptor beta 3)
- CA2 (carbonic anhydrase 2)
- CASP3 (caspase 3)
- CCL3 (C-C motif chemokine ligand 3)
- CHRNA7 (cholinergic receptor nicotinic alpha 7 subunit)
- COMT (catechol-O-methyltransferase)
- CTSK (cathepsin K)
- CYP1A2 (cytochrome P450 family 1 subfamily A member 2)
- DRD1 (dopamine receptor D1)
- FAS (Fas cell surface death receptor)
- FASLG (Fas ligand)
- FEN1 (flap structure-specific endonuclease 1)
- GAPDH (glyceraldehyde-3-phosphate dehydrogenase)
- GRK2 (G protein-coupled receptor kinase 2)
- GRK5 (G protein-coupled receptor kinase 5)
- HIF1A (hypoxia inducible factor 1 subunit alpha)
- HSD17B10 (hydroxysteroid 17-beta dehydrogenase 10)
- IL10 (interleukin 10)
- IL1B (interleukin 1 beta)
- IL6 (interleukin 6)
- INS (insulin)
- ITGA2 (integrin subunit alpha 2)
- ITGAV (integrin subunit alpha V)
- KDM4E (lysine demethylase 4E)
- LIPE (lipase E, hormone sensitive type)
- MAPK1 (mitogen-activated protein kinase 1)
- MAPK3 (mitogen-activated protein kinase 3)
- MAPT (microtubule associated protein tau)
- MTOR (mechanistic target of rapamycin kinase)
- NFE2L2 (NFE2 like bZIP transcription factor 2)
- P2RX7 (purinergic receptor P2X 7)
- POLK (DNA polymerase kappa)
- RECQL (RecQ like helicase)
- REN (renin)
- SOD1 (superoxide dismutase 1)
- SOD2 (superoxide dismutase 2)
- SULT1A3 (sulfotransferase family 1A member 3)
- TDP1 (tyrosyl-DNA phosphodiesterase 1)
- TNF (tumor necrosis factor)
- VDR (vitamin D receptor)

Gene list: epinephrine CTD 00005907
